Gene set: limonene and pinene degradation
Species: Homo sapiens
Database: Harmonizome dataset KEGG Pathways
Set type: pathway
Association: protein-pathway associations from curated pathways
Measurement: association by literature curation

Genes (24):
- ALDH3A1 (aldehyde dehydrogenase 3 family member A1)
- DHRSX (dehydrogenase/reductase X-linked)
- DHRS7 (dehydrogenase/reductase 7)
- ALDH3A2 (aldehyde dehydrogenase 3 family member A2)
- DHRS2 (dehydrogenase/reductase 2)
- DHRS1 (dehydrogenase/reductase 1)
- PNPLA3 (patatin like domain 3, 1-acylglycerol-3-phosphate O-acyltransferase)
- NAA80 (N-alpha-acetyltransferase 80, NatH catalytic subunit)
- HADHA (hydroxyacyl-CoA dehydrogenase trifunctional multienzyme complex subunit alpha)
- ECHS1 (enoyl-CoA hydratase, short chain 1)
- ALDH2 (aldehyde dehydrogenase 2 family member)
- ALDH7A1 (aldehyde dehydrogenase 7 family member A1)
- ESCO1 (establishment of sister chromatid cohesion N-acetyltransferase 1)
- YOD1 (YOD1 deubiquitinase)
- ACOT11 (acyl-CoA thioesterase 11)
- ESCO2 (establishment of sister chromatid cohesion N-acetyltransferase 2)
- SH3GLB1 (SH3 domain containing GRB2 like, endophilin B1)
- ALDH1A3 (aldehyde dehydrogenase 1 family member A3)
- CYP2C9 (cytochrome P450 family 2 subfamily C member 9)
- CYP2C19 (cytochrome P450 family 2 subfamily C member 19)
- EHHADH (enoyl-CoA hydratase and 3-hydroxyacyl CoA dehydrogenase)
- DHRS3 (dehydrogenase/reductase 3)
- ALDH9A1 (aldehyde dehydrogenase 9 family member A1)
- ALDH1B1 (aldehyde dehydrogenase 1 family member B1)
